Relations of Homo sapiens C18orf54 in curated interaction databases, through Pathway Commons

C18orf54 interacts with ANKRD11 (IntAct/BioGRID) [PMID 32296183]; CLTC (IntAct/BioGRID) [PMID 30021884]; CNTLN (IntAct/BioGRID) [PMID 32296183, 33961781]; ELAVL1 (BioGRID) [PMID 19322201]; ENKD1 (IntAct/BioGRID) [PMID 32296183]; GLE1 (IntAct) [PMID 32814053]; HSF2BP (IntAct/BioGRID) [PMID 32296183]; KDM1A (IntAct/BioGRID) [PMID 23455924]; MAGEA11 (IntAct/BioGRID) [PMID 16189514, 25416956, 32296183]; MAGOHB (IntAct/BioGRID) [PMID 32296183]; PARP2 (IntAct) [PMID 21812934]; SPRED1 (IntAct) [PMID 32814053]; TXLNB (IntAct/BioGRID) [PMID 32296183].